Set: ACTR3B
Species: Homo sapiens
Database: Harmonizome dataset Pathway Commons Protein-Protein Interactions
Description: ARP3 actin-related protein 3 homolog B (yeast). This gene encodes a member of the actin-related proteins (ARP), which form multiprotein complexes and share 35-55% amino acid identity with conventional actin. The protein encoded by this gene may have a regulatory role in the actin cytoskeleton and induce cell-shape change and motility. Pseudogenes of this gene are located on chromosomes 2, 4, 10, 16, 22 and Y. Alternative splicing results in multiple transcript variants and protein isoforms. [provided by RefSeq, Jul 2012] (NCBI Entrez Gene Database, 57180)
Link: http://www.ncbi.nlm.nih.gov/gene/57180
Set type: interacting protein
Association: protein-protein associations from low-throughput or high-throughput protein-protein interaction data
Measurement: association by data aggregation

Genes (20):
- ACTR2 (actin related protein 2)
- AKAP9 (A-kinase anchoring protein 9)
- ARPC1A (actin related protein 2/3 complex subunit 1A)
- ARPC1B (actin related protein 2/3 complex subunit 1B)
- ARPC2 (actin related protein 2/3 complex subunit 2)
- ARPC3 (actin related protein 2/3 complex subunit 3)
- ARPC4 (actin related protein 2/3 complex subunit 4)
- ARPC5 (actin related protein 2/3 complex subunit 5)
- ARPC5L (actin related protein 2/3 complex subunit 5 like)
- CDK4 (cyclin dependent kinase 4)
- CDKN2A (cyclin dependent kinase inhibitor 2A)
- EXOC5 (exocyst complex component 5)
- MYH1 (myosin heavy chain 1)
- PAN2 (poly(A) specific ribonuclease subunit PAN2)
- PSMD3 (proteasome 26S subunit, non-ATPase 3)
- RBL1 (RB transcriptional corepressor like 1)
- RSRC1 (arginine and serine rich coiled-coil 1)
- TMEM33 (transmembrane protein 33)
- TWF2 (twinfilin actin binding protein 2)
- UBC (ubiquitin C)
